Organism: Homo sapiens
Source: Harmonizome dataset TargetScan Predicted Conserved microRNA Targets
Set type: microRNA
Association: target gene-microRNA associations predicted using conserved miRNA seed sequences
Measurement: association by computational motif search

Genes (270):
FAR1, PTPRT, ABCC10, GALK2, KIF2A, SCYL2, LCORL, TOB1, ARL8B, NDN, JRKL, ENPEP, GSK3B, KCNG3, CDC7, KNOP1, ZFC3H1, ZNF655, PDCD10, STRADA, PLP1, ATP10B, KAT6A, GRIN3A, HDAC2,
CSE1L, LCOR, TCF12, G3BP2, GTF2A2, UBE2L6, RANBP9, SOX6, ZNF304, SYDE1, FAM117B, GRIA4, BCLAF3, H3-3B, NEXN, CCNK, SLC23A2, ZFR, EPB41L4B, VGLL4, ISCA1, PA2G4, HERC4, CADPS, NXPE3,
TMEM132E, ILRUN, CDK5R2, MTCL1, TMEM169, THAP6, RNF138, EHD1, DNAJA2, SP7, ZNF449, LRRTM2, NONO, NDUFAF4, DDX23, ATP11C, JMY, TRAF5, KCTD21, HTR1F, KLHDC10, TRERF1, SLC24A4, KMT2D, SEMA3F,
NFIX, ATG5, SHE, TTC28, FMO2, ST8SIA2, SPAST, STRN3, SETD3, DDHD1, ZNF384, KDM7A, ACVR2B, ZMYM2, RLF, SMARCC2, SENP1, CDC73, RIPOR2, MDGA2, DUSP4, GDPD5, HAPSTR1, PPP2R2A, PCDHGA8,
PCDHGA11, PCDHGA2, PCDHGA3, PCDHGA1, PCDHGA6, PCDHGA7, PCDHGA4, PCDHGA5, PCDHGA12, PCDHGA9, PCDHGC5, BCL9, PCDHGB4, PCDHGB5, PCDHGB6, PCDHGB7, PCDHGB1, PCDHGB2, PCDHGC4, PCDHGC3, PCDHGB3, DCBLD2, PCDHGA10, DIS3, RABL3,
HNRNPDL, GPAT4, MAP3K13, HNRNPA1, CNTN4, SMIM12, RASGEF1A, LINC01465, RIMKLA, SIK3, FBXO32, R3HDM2, IFFO1, STIMATE, TENT4A, ENTPD1, DKC1, GOLPH3, ARPP19, ZFP91, BPNT2, UPF1, BAD, ABCC9, RNF13,
ZMYM3, ENY2, HLTF, WDR26, SPRY2, CIT, GNG12, GPR85, CD8B, LEMD3, SSBP2, MYT1L, PCGF5, KIF3B, AP3M1, NBEA, FZD3, PURB, IGF2, SNPH, STXBP5L, GNAI3, RAB14, GRSF1, HNRNPU,
TLCD2, SESTD1, PRR3, MAPT, SLC8A1, TGIF2, YPEL2, AHCYL2, SYNE4, SAMD4A, PAPOLG, GIGYF2, TLN2, ADGRB2, TCF7L2, GNL1, NCALD, GCNT1, TMEM178B, MR1, CXCL9, SLC13A5, MYORG, CSMD2, MAPK1,
NCS1, ZNF292, AREL1, NCKAP5L, RHOQ, FBXO33, HUWE1, SLC31A1, MOB1B, ATF7, TENT4B, DCLK1, DPYSL3, CAMK2D, ZNF618, GPR180, CSNK1A1, TENM1, CACNG7, MYADM, GAREM1, MCTS1, ZSCAN29, UBR1, ANKRD28,
STAMBP, SPTBN1, ATP2B4, RORA, PBX2, PLAGL2, SCN2A, SCN1A, CELSR3, MNT, NFAT5, WSCD1, USF3, FAIM2, DSEL, TAL1, BTRC, RNF125, NRIP1, RBM14, ENAH, ZNF704, MARK2, NSD1, SOCS7,
JADE1, BBC3, PTPRB, EPG5, XRN1, SAP30L, PCNX1, LARP4, IRF4, PLEKHA6, BCL9L, FBXW2, ATP13A3, KPNA1, SPRY3, KIAA1549L, RBM33, SLC7A14, SEC14L2, STX3

Gene set: hsa-miR-4647
Link: http://www.targetscan.org/cgi-bin/targetscan/vert_70/targetscan.cgi?mirg=hsa-miR-4647
